# signaling receptor binding (GO:0005102)

Organism: Mus musculus
Source: miEAA, GO Annotations indirect mature

microRNAs (344):
mmu-miR-3095-5p, mmu-miR-1896, mmu-miR-546, mmu-miR-467g, mmu-miR-10a-5p, mmu-miR-328-3p, mmu-miR-222-3p, mmu-miR-101b-3p, mmu-miR-323-3p, mmu-miR-7017-5p, mmu-miR-325-3p, mmu-miR-1968-5p, mmu-miR-29b-1-5p, mmu-miR-136-5p, mmu-miR-3473a, mmu-miR-466b-3p, mmu-miR-466g, mmu-miR-384-3p, mmu-miR-674-5p, mmu-miR-93-5p, mmu-miR-292a-5p, mmu-miR-3094-5p, mmu-miR-466p-5p, mmu-miR-742-3p, mmu-miR-466o-3p,
mmu-miR-322-5p, mmu-miR-297b-5p, mmu-miR-1a-3p, mmu-miR-188-5p, mmu-miR-3474, mmu-miR-3081-3p, mmu-miR-152-3p, mmu-miR-758-3p, mmu-miR-5127, mmu-miR-1943-5p, mmu-miR-466d-5p, mmu-miR-466a-3p, mmu-miR-1894-3p, mmu-miR-3089-5p, mmu-miR-877-5p, mmu-miR-466h-3p, mmu-miR-23b-3p, mmu-miR-207, mmu-miR-5114, mmu-miR-30a-5p, mmu-miR-3102-3p, mmu-miR-453, mmu-miR-19a-3p, mmu-miR-1306-5p, mmu-miR-5627-5p,
mmu-miR-183-5p, mmu-miR-15b-5p, mmu-miR-335-5p, mmu-miR-19b-3p, mmu-miR-802-5p, mmu-miR-1192, mmu-miR-509-5p, mmu-miR-24-3p, mmu-miR-129-5p, mmu-miR-1960, mmu-miR-1224-5p, mmu-miR-688, mmu-miR-582-5p, mmu-miR-669b-5p, mmu-miR-410-3p, mmu-miR-142a-5p, mmu-miR-335-3p, mmu-miR-541-5p, mmu-miR-193a-3p, mmu-miR-182-5p, mmu-miR-362-3p, mmu-miR-297b-3p, mmu-miR-34b-5p, mmu-miR-98-5p, mmu-miR-3966,
mmu-miR-1197-3p, mmu-miR-3109-3p, mmu-miR-148a-3p, mmu-miR-369-3p, mmu-let-7i-5p, mmu-miR-30c-5p, mmu-miR-466m-3p, mmu-miR-1970, mmu-miR-30b-5p, mmu-miR-1942, mmu-miR-329-3p, mmu-miR-499-5p, mmu-miR-291a-5p, mmu-miR-16-5p, mmu-miR-129-2-3p, mmu-miR-20a-5p, mmu-miR-493-3p, mmu-miR-495-3p, mmu-miR-653-5p, mmu-miR-291b-5p, mmu-miR-199a-5p, mmu-miR-410-5p, mmu-miR-291a-3p, mmu-miR-2139, mmu-miR-1b-5p,
mmu-miR-466e-5p, mmu-miR-3059-5p, mmu-miR-448-3p, mmu-miR-466f-3p, mmu-miR-302a-3p, mmu-miR-466c-3p, mmu-miR-344f-3p, mmu-miR-3470a, mmu-miR-125a-5p, mmu-miR-3074-5p, mmu-miR-1912-3p, mmu-miR-743b-3p, mmu-miR-466n-3p, mmu-miR-1199-5p, mmu-miR-103-3p, mmu-miR-298-5p, mmu-miR-599, mmu-miR-669j, mmu-miR-134-5p, mmu-miR-466a-5p, mmu-miR-3106-5p, mmu-miR-669c-5p, mmu-miR-3470b, mmu-miR-466k, mmu-miR-125b-5p,
mmu-miR-362-5p, mmu-miR-741-3p, mmu-miR-3072-3p, mmu-miR-30e-5p, mmu-miR-216b-5p, mmu-miR-145a-5p, mmu-miR-878-3p, mmu-miR-5120, mmu-miR-26a-5p, mmu-miR-876-5p, mmu-miR-144-3p, mmu-miR-1907, mmu-miR-140-5p, mmu-miR-694, mmu-miR-804, mmu-miR-10b-5p, mmu-miR-142a-3p, mmu-miR-679-3p, mmu-miR-7a-5p, mmu-miR-17-5p, mmu-miR-3110-5p, mmu-miR-669n, mmu-miR-451a, mmu-miR-3098-3p, mmu-miR-706,
mmu-miR-1198-5p, mmu-miR-3065-5p, mmu-miR-466i-5p, mmu-miR-106b-5p, mmu-miR-486b-5p, mmu-miR-466d-3p, mmu-miR-882, mmu-miR-205-5p, mmu-miR-467b-5p, mmu-miR-375-3p, mmu-miR-3083-5p, mmu-miR-184-3p, mmu-miR-141-3p, mmu-miR-3066-5p, mmu-miR-3473c, mmu-miR-199a-3p, mmu-miR-150-5p, mmu-miR-290a-5p, mmu-miR-764-3p, mmu-miR-140-3p, mmu-miR-3088-3p, mmu-miR-3079-5p, mmu-miR-690, mmu-miR-1897-5p, mmu-miR-1941-3p,
mmu-miR-302d-3p, mmu-miR-338-5p, mmu-miR-1264-3p, mmu-miR-532-5p, mmu-miR-344d-3p, mmu-miR-1251-5p, mmu-miR-3058-5p, mmu-miR-149-5p, mmu-miR-1933-3p, mmu-miR-181a-5p, mmu-miR-343, mmu-miR-5101, mmu-let-7e-5p, mmu-miR-324-3p, mmu-miR-3060-3p, mmu-miR-331-3p, mmu-miR-3093-5p, mmu-miR-344f-5p, mmu-miR-203-3p, mmu-miR-30d-5p, mmu-miR-101a-3p, mmu-miR-124-3p, mmu-miR-425-5p, mmu-miR-216a-5p, mmu-miR-712-5p,
mmu-miR-1843b-5p, mmu-miR-3471, mmu-miR-346-5p, mmu-miR-539-3p, mmu-miR-669c-3p, mmu-miR-295-3p, mmu-miR-3097-5p, mmu-miR-511-5p, mmu-miR-370-3p, mmu-miR-204-5p, mmu-miR-15a-5p, mmu-miR-669h-3p, mmu-miR-208a-5p, mmu-miR-143-3p, mmu-miR-340-5p, mmu-miR-409-3p, mmu-miR-692, mmu-miR-2136, mmu-miR-669f-3p, mmu-miR-761, mmu-miR-7b-5p, mmu-miR-3475-3p, mmu-miR-568, mmu-miR-3473b, mmu-miR-743a-3p,
mmu-miR-3073a-5p, mmu-let-7b-5p, mmu-miR-376b-3p, mmu-miR-543-3p, mmu-miR-1946b, mmu-miR-466i-3p, mmu-miR-29a-3p, mmu-miR-1187, mmu-miR-224-5p, mmu-miR-5125, mmu-miR-489-3p, mmu-miR-669m-3p, mmu-miR-669g, mmu-miR-433-3p, mmu-miR-3085-3p, mmu-miR-1894-5p, mmu-miR-467f, mmu-miR-875-3p, mmu-miR-759, mmu-miR-31-5p, mmu-miR-33-3p, mmu-miR-9-5p, mmu-miR-181c-5p, mmu-miR-223-3p, mmu-miR-33-5p,
mmu-miR-675-3p, mmu-miR-339-5p, mmu-miR-544-3p, mmu-miR-5107-5p, mmu-miR-200a-3p, mmu-miR-1843a-5p, mmu-miR-148b-3p, mmu-miR-434-3p, mmu-miR-190a-5p, mmu-miR-5133, mmu-miR-466q, mmu-miR-374b-5p, mmu-miR-669i, mmu-miR-1904, mmu-miR-466p-3p, mmu-miR-871-5p, mmu-miR-466l-5p, mmu-miR-1190, mmu-miR-146a-5p, mmu-miR-1929-5p, mmu-miR-1938, mmu-miR-126a-5p, mmu-miR-154-5p, mmu-miR-3064-5p, mmu-miR-3077-3p,
mmu-miR-511-3p, mmu-miR-135a-5p, mmu-miR-344e-3p, mmu-miR-1931, mmu-miR-105, mmu-miR-592-5p, mmu-miR-363-5p, mmu-miR-669k-3p, mmu-miR-186-5p, mmu-miR-497a-5p, mmu-miR-3057-5p, mmu-miR-1930-5p, mmu-miR-139-5p, mmu-miR-665-3p, mmu-miR-873a-5p, mmu-miR-137-3p, mmu-miR-133a-3p, mmu-miR-122-5p, mmu-miR-106a-5p, mmu-miR-181d-5p, mmu-miR-3082-5p, mmu-miR-673-3p, mmu-miR-378a-3p, mmu-miR-1195, mmu-miR-302b-3p,
mmu-miR-3473d, mmu-miR-195a-5p, mmu-miR-450b-5p, mmu-miR-1906, mmu-miR-1955-3p, mmu-miR-3074-1-3p, mmu-miR-686, mmu-miR-200b-3p, mmu-miR-709, mmu-miR-760-5p, mmu-miR-320-3p, mmu-miR-181b-5p, mmu-miR-206-3p, mmu-miR-5103, mmu-miR-1953, mmu-miR-668-3p, mmu-miR-503-5p, mmu-miR-297a-5p, mmu-miR-376c-3p, mmu-miR-384-5p, mmu-miR-135b-5p, mmu-miR-3087-3p, mmu-miR-1981-5p, mmu-miR-125b-2-3p, mmu-miR-381-3p,
mmu-miR-27a-3p, mmu-miR-301b-3p, mmu-miR-214-3p, mmu-miR-193b-3p, mmu-miR-5135, mmu-miR-153-3p, mmu-miR-1971, mmu-miR-466e-3p, mmu-miR-294-3p, mmu-miR-486a-5p, mmu-miR-185-5p, mmu-miR-883a-5p, mmu-miR-1194, mmu-miR-23a-3p, mmu-miR-466n-5p, mmu-miR-1946a, mmu-miR-297c-5p, mmu-miR-466l-3p, mmu-miR-129-1-3p
